Organism: Canis lupus familiaris
Source: Gene Ontology annotations
Aspect: biological process
Evidence codes: IEA electronic annotation

Genes annotated directly (1):
- TBX2 (T-box transcription factor 2): involved in, IEA

GO term: negative regulation of heart looping
Any process that stops, prevents or reduces the frequency, rate or extent of heart looping.
Identifier: GO:1901208
Synonyms: down regulation of cardiac looping; down regulation of heart looping; down-regulation of cardiac looping; down-regulation of heart looping; downregulation of cardiac looping; downregulation of heart looping
Parent terms: is a regulation of heart looping; is a negative regulation of morphogenesis of an epithelium
Regulates: negatively regulates heart looping
